Organism: Homo sapiens
Source: Probes & Drugs

Targets (4):
- PDE4A (phosphodiesterase 4A): biochemical pActivity 6.57
- PDE4B (phosphodiesterase 4B): biochemical pActivity 6.78
- PDE4C (phosphodiesterase 4C): biochemical pActivity 6.07
- PDE4D (phosphodiesterase 4D): biochemical pActivity 7.72

Compound: PD129300
